decreased cardiovascular system tumor incidence
Mus musculus, Mouse Genome Informatics, Mammalian Phenotype annotations of single-gene genotypes

less than the expected number of tumors originating in the cardiovascular system in a given population in a given time period

Identifier: MP:0012419
Synonyms: decreased cardiovascular system tumour incidence
Parent terms: is a abnormal cardiovascular system morphology; is a decreased organ/body region tumor incidence

Genes whose perturbation gives this phenotype (1):
- Mtdh (metadherin): Mtdh<tm1.2Dsar>/Mtdh<tm1.2Dsar> PMID:25193383
